Gene set: Human enterovirus C104 2A
Species: Homo sapiens
Database: Enrichr library Virus-Host PPI P-HIPSTer 2020
Set type: human proteins that interact, or are predicted to interact, with a virus or viral protein
Resource: http://phipster.org/

Genes (17):
YWHAE, ARHGEF4, BAG3, STAT1, YWHAH, SFN, YWHAQ, YWHAG, ATM, YWHAZ, GRB2, YWHAB, SUMO2, FN1, STAT3, NPM1, SRC
